Organism: Homo sapiens
Source: Harmonizome dataset PhosphoSitePlus Substrates of Kinases
Set type: kinase
Association: substrate-kinase associations from low-throughput or high-throughput phosphoproteomics data
Measurement: association by data aggregation

Genes (8):
DDR1, CDK7, GRIN1, RPS6KB1, RBL2, NUP98, SGK1, STAT3

Set: NEK6
NIMA-related kinase 6. The protein encoded by this gene is a kinase required for progression through the metaphase portion of mitosis. Inhibition of the encoded protein can lead to apoptosis. This protein also can enhance tumorigenesis by suppressing tumor cell senescence. Several transcript variants encoding a few different isoforms have been found for this gene. [provided by RefSeq, Oct 2011] (NCBI Entrez Gene Database, 10783)
Link: http://www.ncbi.nlm.nih.gov/gene/10783
